Organism: Mus musculus
Source: miEAA, miRPathDB GO Biological process mature

microRNAs (2):
mmu-miR-503-5p, mmu-miR-664-3p

microRNA set: prostate gland development
